Organism: Homo sapiens
Source: Enrichr library PFOCR Pathways 2023
Set type: genes read from a pathway figure of a published paper
Resource: https://pfocr.wikipathways.org/

Genes (26):
XAF1, CLEC4A2, IL6, LAP3, FGL2, GBP4, GBP2, PLAAT4, CYBB, CD209E, IFI27, TLR7, CD14, AQP9, ISG20, CLEC4A, BATF2, SOCS1, TNFSF10, PARP14, GBP3, IL18, MYD88, GBP1, CD209,
CD1C

Set: PMC6172368 F5
Study: PMC6172368
